Phenotype: Hyperlysinemia
Organism: Homo sapiens
Source: Human Phenotype Ontology gene annotations
The concentration of lysine in the blood circulation is above the upper limit of normal.
Identifier: HP:0002161
Synonyms: Elevated blood lysine; Elevated lysine concentration; Elevated lysine level; Elevated lysine level in blood; Increased lysine concentration; Increased lysine level
Parent terms: is a Abnormal circulating lysine concentration

Genes with this phenotype in their diseases (4):
- AASS (aminoadipate-semialdehyde synthase): Hyperlysinemia (ORPHA:2203, frequent); hyperlysinemia (OMIM:238700, 3/3); Saccharopinuria (ORPHA:3124, very frequent)
- MICU1 (mitochondrial calcium uptake 1): proximal myopathy with extrapyramidal signs (OMIM:615673, 1/1)
- NADK2 (NAD kinase 2, mitochondrial): Progressive encephalopathy with leukodystrophy due to DECR deficiency (ORPHA:431361, frequent); progressive encephalopathy with leukodystrophy due to DECR deficiency (OMIM:616034, 2/2)
- SLC25A13 (solute carrier family 25 member 13): neonatal intrahepatic cholestasis due to citrin deficiency (OMIM:605814, 3/3); Neonatal intrahepatic cholestasis due to citrin deficiency (ORPHA:247598, frequent)
